Organism: Gallus gallus
Source: Gene Ontology annotations
Aspect: biological process
Evidence codes: IBA biological aspect of ancestor; IEA electronic annotation

Genes annotated directly (3):
- QKI (QKI, KH domain containing RNA binding): involved in, IEA
- TNFRSF1B (TNF receptor superfamily member 1B): involved in, IBA
- ZNF365 (zinc finger protein 365): involved in, IEA

GO term: positive regulation of oligodendrocyte differentiation
Any process that activates or increases the frequency, rate or extent of oligodendrocyte differentiation.
Identifier: GO:0048714
Synonyms: up regulation of oligodendrocyte differentiation; up-regulation of oligodendrocyte differentiation; upregulation of oligodendrocyte differentiation
Parent terms: is a positive regulation of glial cell differentiation; is a regulation of oligodendrocyte differentiation
Regulates: positively regulates oligodendrocyte differentiation
